Relations of Saccharomyces cerevisiae PGA3 in curated interaction databases, through Pathway Commons

PGA3 interacts with SLF1 (BioGRID) [PMID 22271760]; SSA1 (IntAct) [PMID 19536198].